PMC8758144-elife-74272-supp3.xlsx-AP1 REP1-GeneName JUN
Homo sapiens, Enrichr library Rummagene transcription factors

Study: PMC8758144
Set type: gene sets mined from supplementary tables of open-access papers
Resource: https://rummagene.com/

Genes (248):
ACTB, ACTG1, ADAR, ANKRD10, ANKRD11, APEX1, ARF3, ARF6, ARHGAP30, ARL5B, ATG101, ATG3, ATP5PF, ATXN7L3, B2M, BATF3, BCL2L14, BOLA2, BOLA2B, BOLA3, BRD4, CALR, CBFB, CBX5, CCNB1,
CDK6, CDKN1B, CDKN2C, CENPA, CFL1, CHST2, CHSY1, CKS1B, CLIC1, CNIH4, CNOT9, CORO1A, COX7C, COX8A, CSK, CTDNEP1, CYCS, DCAF7, DCUN1D5, DESI2, DNAJA1, DUSP2, DYRK1A, EGR1, EIF1,
EIF4G1, EIF4G2, EIF4G3, EIF5, EIF5A, EIF5AL1, ELF1, ELOVL5, ENO1, EP300, ERH, FAU, FMC1, FMC1-LUC7L2, GAR1, GNA15, GNAI2, GNAS, GNG5, GNG5B, GRB2, GTF2A2, H1-10, H1-2, H1-4,
H2AC4, H2AC8, H2AX, H2AZ1, H3-3A, H3-5, H3C13, H3C14, H3C15, H4C1, H4C11, H4C12, H4C13, H4C14, H4C15, H4C16, H4C2, H4C3, H4C4, H4C5, H4C6, H4C8, H4C9, HAPSTR1, HINT1,
HMGB2, HNRNPA0, HNRNPA2B1, HNRNPAB, HNRNPF, HNRNPH1, HNRNPR, HNRNPU, HSPA5, IER2, IER3, ILF3, ING1, IRF1, JARID2, JUND, KANSL1, KBTBD2, KDM5C, LAMTOR5, LARP4B, LAT, LEF1, M6PR, MACF1,
MANF, MAP2K1, MAP2K3, MAP4K4, MAZ, MEPCE, MGAT2, MIDN, MIF, MKI67, MOB1A, MORF4L1, MORF4L2, MRPL14, NDFIP1, NFKB1, NHERF1, NR4A1, NUCB2, NUCKS1, NUCLEOLIN, NUP153, ODC1, PATZ1, PBX2,
PCNA, PHC2, PHF14, PIM3, PPP1CC, PPP2CB, PPP4C, PPP4R2, PPP6R1, PRKD2, PRMT5, PRPF19, PSENEN, PSMA6, PSMD14, PTMA, PTP4A2, RAP2B, RBBP6, RBCK1, RBM12, RBM39, RBM42, RCHY1, RGCC,
RHOA, RMND5A, RNF4, RP2, RPS27L, SAMD1, SCAMP3, SEPHS2, SERF2, SF1, SH3BGRL3, SHF, SIAH2, SLC25A36, SLC7A5, SNRPA1, SNRPD1, SNRPF, SOX4, SRCAP, SRSF3, SRSF5, SRSF6, SRSF9, SSBP1,
SSNA1, STARD3NL, STARD4, STK11, SYNCRIP, TAF1D, TBC1D10B, TLE3, TLNRD1, TMA7, TMA7B, TMEM160, TMSB10, TMSB4X, TNRC18, TPX2, TRA2B, TUBA1B, TUBB, U2AF2, UBALD2, UBE2C, UBE2K, UBE2R2, UBE2S,
UBN1, UQCRFS1, UQCRFS1P1, USP1, VAPA, VGF, WNK1, YRDC, ZC3H11A, ZC3H11B, ZC3HAV1, ZFAND5, ZFP36L1, ZNF146, ZNF445, ZNF664, ZNF740, ZNG1A, ZNG1B, ZNG1C, ZNG1E, ZNG1F, ZYX
